# CREB3L2 (cAMP responsive element binding protein 3 like 2)

Organism: Homo sapiens
Source: ChEA3 tissue library, cervix
Content: genes co-expressed with the factor in samples of this tissue

Co-expressed genes (300):
TSPAN18, GATAD2B, CUX1, FSTL4, DNM1, HPR, SCMH1, COL25A1, RP11-46A10.8, POLHP1, RP11-243J16.8, OLFM1, CYFIP2, KANK4, RP11-49I11.2, KLHDC9, OSBPL10, NNT, LARP1, TCF12, P4HA3, EPHA7, LUZP2, COBL, FNDC9,
PLCB4, CTA-313A17.5, ANK1, FABP5P4, PHYKPL, ABC13-47488600E17.1, CSTPP1, RPRD2, SLC9A5, REDIC1, TMED11P, PLEKHA2, LIX1L, SPDYE22P, RP11-47I22.4, TENM1, ALX4, ALPL, ARNT, SF3A3P2, SCARA5, INSRR, SYNPO, FBXO10, RNF212,
AC012513.4, RP11-20I20.1, RP11-597M17.2, CAMK1D, PLEKHH1, AACSP1, FAM117B, H2BC7, DAB2, ERGIC1, MTUS2, TTC7A, PP2D1, GAB1, TBXT, TSHZ2, ITPRIP, BAZ1B, DNAH17, COX6B2, TNPO3, POLR3D, CIMIP2B, ADGRA2, ANKLE1,
MTRNR2L11, SPDYE2B, PHF19, SEC24A, XPO7, EXOC4, S100A3, ELP2, HTT, KATNAL2, SLC7A11, AGGF1P8, ZNF415P1, STK33, AC002400.1, RP11-212D19.5, NEGR1, AL596220.1, RP3-406A7.1, RP11-413N13.1, ROBO1, NOP9, LARGE2, SNED1, NECTIN4-AS1,
SLC35B4, AC074338.4, FAM221B, RPS16P5, GLIS3, AC068491.3, PRKCA, CUL4A, WDR25, RP11-598P20.3, HECW1, SEMA3A, GRAMD1B, RCVRN, TEX38, MECR, RP11-235P11.1, PACS1, MINDY1, RGP1, LPCAT1, ARHGAP35, POGZ, CAV3, ATXN7L1,
RP11-46A10.6, AC010522.1, CYCSP52, CCDC136, RPL12P20, RP11-427P5.3, MOCOS, EPB41, UBE3B, AC008759.1, CTD-2017C7.3, MCF2L, AC073657.1, CTD-2010I16.1, ENSA, AC009060.1, RP11-391L3.5, AC079753.4, SPECC1, GNB1, KIRREL1, COL8A1, RP5-874C20.7, LA16C-431H6.6, MRPL35P1,
GABRQ, SPATA32, TTC23L, RP11-203M5.6, LRRC71, NUTM1, RIMOC1, NLRP1, ZSCAN31, RP11-309L24.6, PRKCE, MTCYBP3, GTF2IRD1, KIAA1549, SLC8A3, EVA1C, CAND2, NUTM2F, PCDH17, TNKS, EIF4G3, RP11-359B20.1, RP11-715F3.1, FADS1, ZNF587P1,
TRABD2B, ARHGAP17, AHCYL2, ADARB2, ADARB1, LINC02693, MYRF, PCID2, OVCH1, PEG10, OPN1SW, AC131263.1, B4GALT1, ITGB1BP2, TEAD1, JADE2, RP1-136J15.1, SMOC1, PI4K2A, DNAJC19P6, TMCO2, CMIP, ZC3H11D, ENPP7, WNK1,
RP11-295B17.6, RP11-462D18.2, GCNT7, ADGRG1, RP11-9M16.3, RIMS1, TCF7, RP11-81B10.2, GP1BA, RP5-903E17.2, RFT1, ST3GAL3, RPL36AP48, AC010970.2, USH1C, RP11-536C10.3, CTC-479C5.11, KAT6A, RP11-21I4.3, COX5BP2, ANKRD29, SH2D2A, TARM1, MT-ND5, RP11-726G23.12,
AP000687.1, COL9A3, PHGDH, CTAGE14P, RP11-109P14.8, SH3BP4, GSTO2, KLF9, PPP1R1C, KRT17P7, COX7CP1, GNAL, NAA11, RPL7AP6, ZNF142, H2AZP4, GABRR1, TUSC3, CTD-2228K2.2, TPGS2, H1-1, AKR1B15, AC107081.1, FHL2, AADACL3,
MARK3P3, AMMECR1LP1, MAP4, ABL1, PTP4A1, RP1-164F3.8, RP11-169D4.3, RCC2P7, TMTC1, HIPK2, RP11-296E7.1, HDAC4, GPD1, SPDYE2, CBX5, CTD-3088G3.4, SPDYE21, PIP5K1A, KRT86, SLCO1C1, AC254944.1, PLEKHG6, CHTOP, PRKCZ, BLMH,
MINDY4, ATP8B2, RP11-391J13.1, ZNF29P, MTRNR2L8, FAXDC2, NPM1P49, PRDX3P2, USP48, GGA2, SNRPGP8, VDAC2P1, CLDN22, MTOR, SLC23A1, OR2AE1, YIPF6, FLACC1, GOLGA8Q, TCEA1P4, YPEL5P2, RPL7P21, DDX11L1, ESRRG, WFDC12
